# AC004967.7

Organism: Homo sapiens
Source: miEAA, NPInter mature

microRNAs (12):
- hsa-miR-532-3p
- hsa-miR-340-5p
- hsa-miR-29b-2-5p
- hsa-miR-338-3p
- hsa-miR-665
- hsa-miR-103a-2-5p
- hsa-miR-195-3p
- hsa-miR-330-3p
- hsa-miR-493-5p
- hsa-miR-615-3p
- hsa-miR-1306-3p
- hsa-miR-29a-5p
